Organism: Xenopus tropicalis
Source: Gene Ontology annotations
Aspect: cellular component
Evidence codes: IBA biological aspect of ancestor; IEA electronic annotation

Genes annotated directly (3):
- nfya: part of, IEA; IBA
- nfyb: part of, IEA; IBA
- nfyc: part of, IBA

GO term: CCAAT-binding factor complex
A heteromeric transcription factor complex that binds to the CCAAT-box upstream of promoters; functions as both an activator and a repressor, depending on its interacting cofactors. Typically trimeric consisting of NFYA, NFYB and NFYC subunits. In Saccharomyces, it activates the transcription of genes in response to growth in a nonfermentable carbon source and consists of four known subunits: HAP2, HAP3, HAP4 and HAP5.
Identifier: GO:0016602
Parent terms: is a RNA polymerase II transcription regulator complex
